Gene list: Calcineurin-like phosphoesterase domain, ApaH type
Species: Saccharomyces cerevisiae
Database: YeastEnrichr library InterPro Domains 2019
Set type: genes whose proteins contain a domain or belong to a family

Genes (19):
CDC1 CMP2 CNA1 DBR1 DCR2 GLC7 MRE11 PPG1 PPH21 PPH22 PPH3 PPN1 PPQ1 PPT1 PPZ1 PPZ2 SIA1 SIT4 TED1
